Organism: Homo sapiens
Source: Alliance of Genome Resources disease annotations
Evidence codes: IAGP association of genotype and phenotype

Associated genes (1):
- ALDH18A1 (aldehyde dehydrogenase 18 family member A1): implicated, IAGP

Disease: autosomal dominant cutis laxa 3
An autosomal dominant cutis laxa characterized by thin skin with visible veins and wrinkles, cataract or corneal clouding, clenched fingers, pre- and postnatal growth retardation, moderate intellectual disability, and a combination of muscle hypotonia with brisk muscle reflexes that has material basis in heterozygous mutation in the ALDH18A1 gene on chromosome 10q24.
Identifier: DOID:0070131
Synonyms: ADCL3
Parent terms: is a autosomal dominant cutis laxa
